Organism: Homo sapiens
Source: Human Phenotype Ontology gene annotations

Genes with this phenotype in their diseases (2):
- HINT1 (histidine triad nucleotide binding protein 1): Autosomal recessive axonal neuropathy with neuromyotonia (ORPHA:324442, occasional)
- CAV3 (caveolin 3): rippling muscle disease 2 (OMIM:606072); Distal myopathy, Tateyama type (ORPHA:488650, occasional)

Genes in whose patients this phenotype was looked for and not seen (1):
- PACSIN3 (protein kinase C and casein kinase substrate in neurons 3): congenital myopathy 27 (OMIM:621343, 0/3)

Phenotype: Percussion-induced rapid rolling muscle contractions
Mechanical percussion (i.e., striking a muscle with a reflex hammer) leads to spreading waves of muscle contractions that begin proximally and spread laterally across the muscle.
Identifier: HP:0003760
Parent terms: is a Percussion myotonia
